GO term: importin-alpha family protein binding
Species: Gallus gallus
Database: Gene Ontology annotations
Description: Binding to a member of the importin-alpha family.
Identifier: GO:0061676
Parent terms: is a protein binding
Aspect: molecular function
Evidence codes: IEA electronic annotation

Genes annotated directly: enables, IEA (5):
- RB1 (RB transcriptional corepressor 1)
- TPX2 (TPX2, microtubule nucleation factor)
- CDADC1 (cytidine and dCMP deaminase domain containing 1)
- GOLGA2 (golgin A2)
- EI24 (EI24, autophagy associated transmembrane protein)
